Gene set: Sjogren-Larsson syndrome
Species: Homo sapiens
Database: Enrichr library Rare Diseases AutoRIF Gene Lists
Set type: genes associated with a disease
Resource: https://amp.pharm.mssm.edu/geneshot/

Genes (52):
- PAPPA (pappalysin 1)
- ALDH3A2 (aldehyde dehydrogenase 3 family member A2)
- AIDA (axin interactor, dorsalization associated)
- SSB (small RNA binding exonuclease protection factor La)
- ELOVL4 (ELOVL fatty acid elongase 4)
- ALDH2 (aldehyde dehydrogenase 2 family member)
- PPOX (protoporphyrinogen oxidase)
- BLK (BLK proto-oncogene, Src family tyrosine kinase)
- ABHD5 (abhydrolase domain containing 5, lysophosphatidic acid acyltransferase)
- DGAT2 (diacylglycerol O-acyltransferase 2)
- PAH (phenylalanine hydroxylase)
- ALDH7A1 (aldehyde dehydrogenase 7 family member A1)
- HP (haptoglobin)
- ERCC5 (ERCC excision repair 5, endonuclease)
- ABO (ABO, alpha 1-3-N-acetylgalactosaminyltransferase and alpha 1-3-galactosyltransferase)
- ALDH1B1 (aldehyde dehydrogenase 1 family member B1)
- ALDH3A1 (aldehyde dehydrogenase 3 family member A1)
- FES (FES proto-oncogene, tyrosine kinase)
- GNPAT (glyceronephosphate O-acyltransferase)
- ITCH (itchy E3 ubiquitin protein ligase)
- LTB (lymphotoxin beta)
- PIGG (phosphatidylinositol glycan anchor biosynthesis class G (EMM blood group))
- CYP4F3 (cytochrome P450 family 4 subfamily F member 3)
- BCR (BCR activator of RhoGEF and GTPase)
- ALDH9A1 (aldehyde dehydrogenase 9 family member A1)
- FLG (filaggrin)
- CYP4F2 (cytochrome P450 family 4 subfamily F member 2)
- VEGFA (vascular endothelial growth factor A)
- RHO (rhodopsin)
- TYR (tyrosinase)
- PNPLA1 (patatin like domain 1, omega-hydroxyceramide transacylase)
- COL7A1 (collagen type VII alpha 1 chain)
- ALDH18A1 (aldehyde dehydrogenase 18 family member A1)
- CTNS (cystinosin, lysosomal cystine transporter)
- KRT5 (keratin 5)
- ALDH5A1 (aldehyde dehydrogenase 5 family member A1)
- KRT1 (keratin 1)
- VIT (vitrin)
- SP1 (Sp1 transcription factor)
- MAL (mal, T cell differentiation protein (MAL blood group))
- ALDH3B2 (aldehyde dehydrogenase 3 family member B2)
- PALM (paralemmin)
- KRT14 (keratin 14)
- ALOXE3 (arachidonate epidermal lipoxygenase 3)
- AICDA (activation induced cytidine deaminase)
- ALDH4A1 (aldehyde dehydrogenase 4 family member A1)
- AGPS (alkylglycerone phosphate synthase)
- ACE (angiotensin I converting enzyme)
- HSPB1 (heat shock protein family B (small) member 1)
- FERMT1 (FERM domain containing kindlin 1)
- ALDH6A1 (aldehyde dehydrogenase 6 family member A1)
- ALDH1A1 (aldehyde dehydrogenase 1 family member A1)
